Organism: Homo sapiens
Source: Harmonizome dataset GeneRIF Biological Term Annotations
Set type: biological term
Association: gene-biological term associations from literature-supported statements describing functions of genes
Measurement: association by literature curation

Genes (373):
MNX1, VPS13B, H2AX, SPIN1, XRCC1, CRHR1, NPM1, RAB27B, AGO1, JAK2, GATA1, CCNB2, WRN, PTTG1, DEK, AQP9, TXNDC2, AURKC, MYBL2, PARP3, RAD51, MTA1, SIRT7, GLI3, HRES1,
PYCARD, CCSER1, CDK1, ROGDI, INS, ABCB1, CBFB, TBXT, RET, EPB41, FGFR1, RAD54B, NQO1, TERF1, RRM1, FRA1B, INCENP, PPARG, CDCA8, MAPRE2, RECQL, EP300, PLSCR1, BDNF, CFHR5,
CUX1, FAN1, PTN, FOXO1, DUP22Q11.2, NSD2, JUP, MIR512-1, DUOX1, MTHFR, DOCK4, GMNN, BEX2, KYNU, OGG1, SCN1A, SMC1A, OGT, RGMA, APLF, BHLHA9, CCNB1, UIMC1, CIITA, MUS81,
RPA2, GSTM1, SSB, APC, STMN1, ATRX, CYP21A2, LMNA, HIPK2, PICALM, SMARCAL1, ABL1, FYN, PDGFRA, RUNX2, PTH, HDAC11, XRCC5, SIRT1, TERF2, NR5A1, TFE3, PAX8, HOXD9, PCM1,
RNF40, CDCA5, KMT2E, XRCC3, NUP98, ATXN7L3B, GPA33, HMGB1, DDIT3, CHD2, EGFR, KAT2B, TFAM, PADI1, UBD, SYCP3, CHEK1, MYH11, TERF2IP, CDKN2A, TREX2, WAPL, CLEC16A, CTNNB1, UGT1A7,
DNMT3L, ACBD3, SETD2, TSN, TSPY1, DROSHA, RAN, KIF20A, FOS, KCNC2, USP9Y, ATM, PARK7, PLK4, PLAG1, NPC1, MOB1A, CST9L, BCL11A, MCM3AP, KMT2D, MYCN, LSAMP, FRA16D, EWSR1,
CENPA, STAT5B, MIR519A1, PMM2, CDH1, WASHC5, NBN, TP53, MYC, HAND2, GADD45A, RASSF7, KMT2A, IGH, CHEK2, MAP3K13, HAUS8, PRODH, POLL, HS6ST1, TRPC2, BUB1B, FOXC1, TGFBR3, TIMELESS,
BLMH, IL15, PSIP1, GSTT1, NUCLEOLIN, SGO1, FMN1, XPO1, TOMM40, BCL2, SLITRK1, CTDSPL, LPL, LNX1, FRA11F, TOP2A, ARID1A, MDC1, TERC, RAD21, NAA60, CCND1, HDAC9, STAG3, BMI1,
GNPDA1, CAPN1, RB1, SLC24A4, VEGFA, CYP2E1, GJC2, BRD2, YWHAE, IL15RA, KRAS, CFHR2, EPHX1, NDUFA1, NME1, MAPT, TNXB, MALT1, LGI2, LMNB1, ESR1, MCPH1, F8, SIX1, ID1,
GAL, BACH2, CCND2, IFNG, KIFC1, HASPIN, MSH2, TTK, CDT1, ZPBP2, TACC1, E2F1, PTEN, RUNX1, AURKB, MAK, ARHGAP22, TNF, CEP57, MIR371A, NHEJ1, BRCA2, AICDA, ERBB2, HBB,
DYM, KLHDC8B, MBD4, OGA, CDKN1A, MDM2, GALR1, HS6ST2, POT1, BCR, MLLT1, SMARCB1, SNRNP200, SMC3, ADAM12, ERCC5, LATS1, RAD50, ERCC2, FUS, LIG4, BIRC5, NIPBL, LAMP2, HELB,
MAD2L1BP, TOP3B, DFFB, DNMT1, BCL6, TERT, RAG2, MIR107, MRE11, MYH9, PLK1, EPAS1, ETV6, PARP1, GMCL1, TNFRSF10C, TRIM36, CTCF, AKAP8, FBXW7, ATR, ORMDL3, HMGA1, BUB1, ASPA,
FOXO4, FGFR3, NRXN1, KCNMA1, AMIGO2, RNF20, CCR2, PRKN, PSME3, TOP2B, HOXC13, SIX6, RGS12, LGI1, COL1A1, CASZ1, AURKA, CXCR4, BOP1, FIP1L1, MPO, YBX1, TWIST1, XRCC4, INSR,
WWOX, TOPBP1, SHOX, ARF6, BRCA1, NOTCH1, GREM1, TRB, RO60, RASSF1, PLXDC2, EPC1, SFN, DPYSL3, RBBP8, HOXD13, OTX2, PAX6, SNCA, OTC, KDM1A, DNMT3B, MAD2L1, HMGA2, FOXO3,
TACC3, PPP1R13L, CBX5, STAT3, PDGFB, ITGAV, MAPK8, TYMS, RUNX3, BRAF, IRF4, APOB, HSP90AA1, MLH1, CENPC, XRCC6, GSK3B, MYP3, PADI3, PGAP3, MIR517A, MIR185, RAG1

Gene set: chromosomal
